Set: TRIP6
Species: Homo sapiens
Database: Harmonizome dataset Pathway Commons Protein-Protein Interactions
Description: thyroid hormone receptor interactor 6. This gene is a member of the zyxin family and encodes a protein with three LIM zinc-binding domains. This protein localizes to focal adhesion sites and along actin stress fibers. Recruitment of this protein to the plasma membrane occurs in a lysophosphatidic acid (LPA)-dependent manner and it regulates LPA-induced cell migration. Alternatively spliced variants which encode different protein isoforms have been described; however, not all variants have been fully characterized. [provided by RefSeq, Jul 2008] (NCBI Entrez Gene Database, 7205)
Link: http://www.ncbi.nlm.nih.gov/gene/7205
Set type: interacting protein
Association: protein-protein associations from low-throughput or high-throughput protein-protein interaction data
Measurement: association by data aggregation

Genes (88):
ACTA1, AFAP1L1, AHCYL1, AQP1, ARNT2, ATN1, ATXN1, BCAR1, BYSL, CATSPER1, CBLC, CCL5, CLNS1A, CMBL, CPLX1, DPP3, EGLN2, EXOC3-AS1, FAM124B, FHL3, GFI1B, GGH, HOXA1, HOXA9, IL16,
ILF3, IQCN, KCTD5, KIF1A, LPAR2, LYZ, METTL17, MOB1A, MRM3, MVP, NCK2, NEDD9, NHERF2, NUP210, ODF1, P4HB, PAFAH1B2, PDLIM4, POM121, PPP1R16A, PRKAA2, PSMC4, PTK2, PTPN13, PXN,
RBL1, RERE, RPS14, S1PR1, SCRIB, SERBP1, SERPINH1, SGTA, SIK3, SMAD1, SON, SRC, SRXN1, STAC, STOM, SULT1A1, SVIL, SYNGAP1, TAB1, TENT5C, THRAP3, THRB, TLN1, TLR2, TOLLIP,
TPM4, TRIP11, TTC1, TTLL12, UBA2, UBC, UBE2C, UBE4B, UFM1, UNK, VCL, ZNRD2, ZYX
